Organism: Homo sapiens
Source: Human Phenotype Ontology gene annotations

Genes with this phenotype in their diseases (33):
- ABCC6 (ATP binding cassette subfamily C member 6): Pseudoxanthoma elasticum (ORPHA:758, occasional)
- BAZ1B (bromodomain adjacent to zinc finger domain 1B): Williams syndrome (ORPHA:904, occasional)
- BRAF (B-Raf proto-oncogene, serine/threonine kinase): Noonan syndrome with multiple lentigines (ORPHA:500, occasional)
- BUD23 (BUD23 rRNA methyltransferase and ribosome maturation factor): Williams syndrome (ORPHA:904, occasional)
- CLEC7A (C-type lectin domain containing 7A): Chronic mucocutaneous candidiasis (ORPHA:1334, occasional)
- CLIP2 (CAP-Gly domain containing linker protein 2): Williams syndrome (ORPHA:904, occasional)
- DNAJC30 (DnaJ heat shock protein family (Hsp40) member C30): Williams syndrome (ORPHA:904, occasional)
- EIF4H (eukaryotic translation initiation factor 4H): Williams syndrome (ORPHA:904, occasional)
- ELN (elastin): Williams syndrome (ORPHA:904, occasional)
- ENPP1 (ectonucleotide pyrophosphatase/phosphodiesterase 1): Pseudoxanthoma elasticum (ORPHA:758, occasional)
- FKBP6 (FKBP prolyl isomerase family member 6 (inactive)): Williams syndrome (ORPHA:904, occasional)
- GLA (galactosidase alpha): Fabry disease (ORPHA:324, occasional)
- GTF2I (general transcription factor IIi): Williams syndrome (ORPHA:904, occasional)
- GTF2IRD1 (GTF2I repeat domain containing 1): Williams syndrome (ORPHA:904, occasional)
- GTF2IRD2 (GTF2I repeat domain containing 2): Williams syndrome (ORPHA:904, occasional)
- HLA-B (major histocompatibility complex, class I, B): Takayasu arteritis (ORPHA:3287, occasional)
- IL12B (interleukin 12B): Takayasu arteritis (ORPHA:3287, occasional)
- IL17F (interleukin 17F): Chronic mucocutaneous candidiasis (ORPHA:1334, occasional)
- IL17RA (interleukin 17 receptor A): Chronic mucocutaneous candidiasis (ORPHA:1334, occasional)
- IL17RC (interleukin 17 receptor C): Chronic mucocutaneous candidiasis (ORPHA:1334, occasional)
- LIMK1 (LIM domain kinase 1): Williams syndrome (ORPHA:904, occasional)
- METTL27 (methyltransferase like 27): Williams syndrome (ORPHA:904, occasional)
- MLX (MAX dimerization protein MLX): Takayasu arteritis (ORPHA:3287, occasional)
- MYH7 (myosin heavy chain 7): Ebstein malformation of the tricuspid valve (ORPHA:1880, occasional)
- NCF1 (neutrophil cytosolic factor 1): Williams syndrome (ORPHA:904, occasional)
- PTPN11 (protein tyrosine phosphatase non-receptor type 11): Noonan syndrome with multiple lentigines (ORPHA:500, occasional)
- RAF1 (Raf-1 proto-oncogene, serine/threonine kinase): Noonan syndrome with multiple lentigines (ORPHA:500, occasional)
- RFC2 (replication factor C subunit 2): Williams syndrome (ORPHA:904, occasional)
- STX1A (syntaxin 1A): Williams syndrome (ORPHA:904, occasional)
- TBL2 (transducin beta like 2): Williams syndrome (ORPHA:904, occasional)
- TMEM270 (transmembrane protein 270): Williams syndrome (ORPHA:904, occasional)
- TRAF3IP2 (TRAF3 interacting protein 2): Chronic mucocutaneous candidiasis (ORPHA:1334, occasional)
- VPS37D (VPS37D subunit of ESCRT-I): Williams syndrome (ORPHA:904, occasional)

Further genes annotated to more specific terms (34):
ACTN2, ADA2, C4A, CCR1, CSRP3, DNM1L, ERAP1, FAS, GBA1, GGCX, GJA5, IDUA, IFNGR1, IL10, IL12A, IL12A-AS1, IL23R, KLRC4, LDB3, MCM10, MEFV, MYL3, NEXN, OTULIN, PDGFRA,
PRKAR1A, SLC22A5, SP110, SPINK5, STAT4, TAFAZZIN, TLR4, UBAC2, VCL

Phenotype: Abnormal endocardium morphology
An abnormality of the endocardium.
Identifier: HP:0004306
Synonyms: Abnormality of the endocardium; Abnormality of the endomycoardium
Parent terms: is a Abnormal heart morphology
Child terms with annotated genes: Endocardial fibroelastosis (8); Endocardial fibrosis (7); Endocarditis (21)
